regulation of pyruvate decarboxylation to acetyl-CoA
Arabidopsis thaliana, Gene Ontology annotations

Any process that modulates the frequency, rate or extent of the chemical reactions and pathways resulting in the formation of acetyl-CoA from pyruvate. In most organisms, this pathway links glycolysis to the TCA cycle, by a series of three reactions carried out by a multisubunit complex called the 'pyruvate dehydrogenase complex', even though pyruvate dehydrogenase activity describes only one of those reactions.

Identifier: GO:0010510
Synonyms: regulation of acetyl-CoA biosynthetic process from pyruvate
Parent terms: is a regulation of acyl-CoA biosynthetic process
Regulates: regulates pyruvate decarboxylation to acetyl-CoA
Aspect: biological process
Evidence codes: IBA biological aspect of ancestor

Genes annotated directly (1):
- PDK (pyruvate dehydrogenase kinase): involved in, IBA
